Organism: Homo sapiens
Source: miEAA, miRPathDB GO Biological process mature

microRNAs (9):
hsa-miR-1-3p, hsa-miR-625-3p, hsa-miR-146a-5p, hsa-miR-199a-5p, hsa-miR-9-5p, hsa-miR-205-5p, hsa-miR-125b-5p, hsa-miR-125a-5p, hsa-miR-206

microRNA set: body fluid secretion
